Organism: Mus musculus
Source: Alliance of Genome Resources curated wild-type expression
Aspect: anatomical structure

Genes expressed here (4):
- Pitx2 (paired-like homeodomain transcription factor 2): (TS17, RNA in situ) PMID:9539779
- Sfrp4 (secreted frizzled-related protein 4): (TS17, RNA in situ) PMID:35831952
- Aldh1a1 (aldehyde dehydrogenase family 1, subfamily A1): (TS14, immunohistochemistry) PMID:10570467; (TS17, immunohistochemistry) PMID:10570467
- Bmp7 (bone morphogenetic protein 7): (TS15, RNA in situ) PMID:8792608

Structure: cephalic midbrain flexure
Identifier: EMAPA:37995
Parent terms: is a neuraxis flexure
